Organism: Homo sapiens
Source: ChEA3 tissue library, liver
Content: genes co-expressed with the factor in samples of this tissue

Co-expressed genes (300):
RPL15P2, UBE2A, ATF4P3, ATP6AP2, BEX4, IFRD1, LDB3, MTND1P22, C20orf96, ZNF474, NAPB, GCSAM, CNOT4, RP1-130G2.1, CTD-2331H12.5, DMRTC1, RP11-392E22.3, RPSAP61, LAMB4, C1orf52, RPL39P34, SNX16, C6orf52, CTC-559E9.6, RPL5P1,
AC009474.2, CH17-258A22.4, ESX1, CPNE4, RP4-706A16.3, TMEM185A, RP11-419N10.5, M1AP, RBM18, RP11-700P18.2, RIT1, S100Z, AC079741.2, ZNF606, RP11-63K6.4, TMSB4XP1, HNRNPA1P58, ZNF880, CCDC160, AP000349.1, AP000349.2, RP11-544A12.5, TMEM31, OR4F8P, EIF5AP4,
SLC25A53, LDHAL6DP, RPL3P13, HNRNPA1P63, UBE2V1P11, LRRC8D, ANO2, HPSE, RPL5P5, RP11-146F11.2, RP11-51L5.2, RP11-20O24.4, PRSS50, OR1F12P, ZNF211, GAPDHP52, GGTLC1, EIF4BP4, INKA2, AC108448.2, XXBAC-BPG111L9.8, OR52B3P, FUT2BP, AC006026.1, HMGN2P23,
RP13-228J13.5, ZNF701, TAGLN2P1, KRT18P35, RPL5P9, HACD4, CH17-124M20.1, AC079325.5, MTMR2, TPT1P6, CCT6A3P, RP11-585F1.8, BCAS2P1, SLC37A3, FTH1P7, AC079325.6, SMIM30, RP5-1055C14.6, CNN2P9, OVOL2, RP11-147K6.1, RPL5P21, GSTA6P, ZNF586, EIF4A1P7,
CCT6A2P, FAM199X, FUNDC1, TRBJ2-6, DBIP2, BTNL2, DNASE2B, RP11-458F8.1, CTC-360J11.4, YWHAZ, ZNF487, TPK1, MRRFP1, QTMAN, RPL4P2, RP11-746M1.8, RPL5P34, TRAPPC2, RPL5P12, SAMD14, RPL5P10, TMC1, RAB9B, ZNF611, C20orf202,
UIMC1, DGKZP1, SEPTIN7, DCLRE1CP1, RP11-26H16.4, ATP5MC2P4, RPL4P6, CTB-47B8.1, KIF2A, CIDECP1, CTC-340A15.1, AP000580.1, RPL23AP41, PITX3, HMGA1P5, DNAI7, RP11-77H9.1, DSTNP2, ZNF346, RP3-399J4.1, GLRA4, SLC24A3, KRT18P50, TC2N, CNEP1R1,
ST13P13, GRK4, RP11-366M4.1, AC009474.1, BEX3, ARMCX6, STMP1, RPL9P31, OR7E36P, RAB11A, PRSS44P, UBXN2A, ZNF135, RP11-75A9.3, ZNF626, AP1S2, STK26, GNAQ, RP11-719K4.7, MTND1P15, RPL7P23, KRTAP5-5, DGKI, AC006116.27, RABGAP1L,
RCHY1, AC138517.4, UTF1, RP4-756H11.5, ING3, AC006116.14, SDCCAG8, AC092610.12, PTGES3L-AARSD1, RP11-255H23.2, PPP1R2P6, MTPN, CTC-543D15.1, LL0XNC01-240C2.1, DIMT1, C2orf66, RPS3AP47, U51561.1, DNAAF11, TCEAL8, SANBR, PLCH1, POC1B, ZNF600, CTC-505O3.1,
DMRTC1B, CAP1P2, PRTFDC1, PRKAR1AP1, GLA, MYOZ3, MTND3P21, ARHGEF9, TMEM108, DYNLT3, METTL22, BARD1, HMGN1P6, WDR64, ZSCAN1, FTH1P20, RP11-290O12.1, TRPC2, RP11-730A19.7, PRDM7, ATP1A4, VEPH1, ZNF182, IQUB, YWHABP2,
SPACA9, ZNF836, OR2L13, ZNF17, SKAP2, RP2, TXNP5, HEATR9, TRIM34, SPACA5, FO538757.2, RAC1P3, ITM2A, MTND2P9, TPT1P7, FKBP1C, RP11-14K2.1, OR2T8, RP11-718B12.5, PCNP, PRUNE2, PPIAP31, AC083899.3, MAP2K4P1, PLAAT1,
TMSB15B, EIF5P1, CTD-2014B16.1, CDK19, PRELID3A, YWHAZP5, GSDMA, DR1, GTF2IRD1P1, ZNF610, ARHGAP6, RAB30, CHRNB3, RYR2, WFDC3, STXBP3, PTGES3L, PTPN12, OSTF1, CXorf38, RP11-777B9.4, DDX11L5, CFAP107, CTD-2022H16.3, FFAR4,
RPL3P9, MIF4GD, WDR93, DNAJC15, DSTNP4, EGF, AGBL3, ST13P16, TRBV5-1, STXBP2, SNAP23, PMS2P4, CRYZL1, AC006195.2, MITF, TMEM91, ELOVL7, PRORY, TRAPPC1, RP11-349N19.2, SCGB1C2, PRKCQ, CAMTA1, ZNF28, DZANK1

Transcription factor: ZNF630 (zinc finger protein 630)
